Set: AMO1
Species: Homo sapiens
Database: Harmonizome dataset DepMap CRISPR Gene Dependency
Description: cell line derived from haematopoietic_and_lymphoid_tissue (Cancer Cell Line Encyclopedia)
Link: https://depmap.org/portal/cell_line/ACH-000838
Set type: cell line
Association: gene-cell line associations by sensitivity of cell line to gene knockdown
Measurement: relative cell proliferation

Genes (933):
SOHLH2, CFAP68, YWHAQ, NFKBIL1, BTG4, CFAP65, FDXACB1, FCSK, POU2AF3, POU2AF2, SAT1, LIPC, CLEC10A, NT5C1B, ZNF296, SLC26A2, LAYN, AREG, GPAT4, PIH1D2, ITPRID1, CLCF1, ZNF48, FHOD1, SYNJ1,
PACRG, HERPUD1, NLRP10, HTR3C, BATF3, APLF, TRPC3, RGS18, ARSL, DIXDC1, MTX3, EYA1, MINAR1, ADGRG2, CXCL13, NFKB1, CFAP141, SCNN1G, PER3, C8B, SERPINA1, SLC2A5, ERN1, BPIFB3, PEAK1,
HSPB2, PFKFB1, NIPAL4, TIGAR, PCSK1, PRSS58, CRYAB, PIK3C2B, PRDM1, BOD1L2, PCDH18, ALG3, SNAP25, OR1N1, CACNA1F, SLC5A6, C22orf31, C11orf52, CACNA1C, HUNK, DTHD1, RGL2, MRTFB, SPTY2D1, KIF17,
ZNF768, GFRA1, ACP2, CERT1, KIF9, STK24, YIPF7, OR6C68, EOLA2, FEM1B, PHLPP1, LAPTM4A, DUOXA1, POTEE, SLC15A2, SYT16, ARMH3, GNA11, OR5F1, ETV3, HRH2, RELB, ATP6V1B1, ARSB, CA5B,
IP6K3, ARID3A, AZU1, ADRA1A, NR2C2, ODAD3, SPG11, IKBKB, TMEM156, DNAJC25, TRPV5, PAK5, C3, TSPOAP1, OR6S1, SYTL5, RAB5B, FGF1, RHCG, IGLL1, KRTAP1-4, ZNF224, CYSLTR2, MLPH, ARHGAP45,
IPMK, B9D2, EPHB4, WASHC2A, PNPLA1, FNIP2, FUZ, IRS1, RNF151, APBB2, HMOX2, NCF4, GALNT3, QTGAL, NICN1, EFHC2, CNGB1, RTL9, SP140, CDO1, CCDC69, NFKB2, PDZD7, ZNF671, SLC22A12,
SLIT3, POU2AF1, SOHLH1, TBX15, PLEKHA1, ANGEL1, PTGES, PAFAH1B3, CORO2A, TMEM98, CHADL, AQP6, PNPLA6, TEX11, CCDC97, CSGALNACT1, TRAF3IP2, BLOC1S3, NLRP8, ARHGAP1, PRAMEF14, AKT2, SQLE, MEF2C, KRT80,
IGSF6, CNGA4, ALG12, PIM2, FTHL17, HYDIN, SP6, SERPINB2, UGT2A1, ZNF589, DMXL1, CTDSP1, ZBTB26, GPR108, ABTB3, SPIB, TSLP, HLTF, HOATZ, NRG4, CYP11B2, SH3GL1, ANTXR2, MEOX1, CHUK,
UBALD2, L3MBTL1, GPR160, SUV39H2, ANKRD37, FBXL2, PDK3, OR52A1, AIMP1, PTBP2, SLC35F2, INSR, PCDHGA11, CXCR3, FMR1, PEX16, DGLUCY, MYLK, CCND2, TRIM32, TPRN, ACTN4, PEDS1, SPPL2A, KBTBD3,
DNAJC15, DCAF8L2, MINDY4, LYPD1, SDF2, GLI3, SLC5A10, MAGOHB, RERGL, GPT, CLRN1, GCNT4, ANGEL2, IFT25, ATF6B, KIR3DL1, AGMO, ESYT2, NENF, ANKRD18A, ENDOD1, IL26, ZNF507, POSTN, RAD23B,
DEGS1, NQO1, TTYH2, NUAK2, SDF2L1, CDK14, HTR3E, MAP2K2, IRF4, YLPM1, CASD1, ERC2, RNF157, MEP1B, MUC12, DBF4B, TMEM178A, SIK1, SIK2, PLCB3, KNCN, TUBB1, LRRC41, PCDHGA4, TMEM131,
AQP1, ANKS1B, THAP8, LRSAM1, TTC32, ZFAND6, ACTR3C, ATP2C1, RNF44, MSH3, NUP37, DNAJC3, POU4F2, MEX3A, SDR42E1, GNA13, ITPKC, PLXNB2, GTF2H5, SLC5A7, MGAT5, LRRC4, FOXD3, GDAP1, GJB1,
WASHC3, ZNF568, ACSL4, DHRS7, UBE2K, PDIA6, KDM5C, SOFU1, TAL1, GRIN2B, TMEM167B, DRG1, SPATA31A3, DEFB127, OTUD3, PHLPP2, REN, CTHRC1, IDUA, ZC3H7B, IFNA6, SSX2IP, OAT, EFHD2, XPR1,
KRT10, SLC9A6, ZMYND12, SLC5A11, PROK1, ECHDC2, ZNF142, PIF1, IFITM1, TRIML2, OR1L6, ELMO1, TSPAN7, RPA4, CGA, ZC3H4, PCDHB4, SMO, RECQL5, LGALS1, B3GNT8, MARCHF2, H2AP, DHCR7, SPAST,
DUOX1, ATP2B4, NHSL1, SH3BGRL, STK16, TEKT1, LRRTM1, LRRN2, HSPA4L, SERTAD2, CATSPER4, CNPY2, SEC23B, TOX3, CLTB, FBXW12, RIIAD1, CFAP96, UBE2J2, LAMTOR1, SFTPA2, DOK4, OR52H1, FUNDC2, USP24,
ZDHHC11, DEPDC1B, ADORA1, C10orf120, DNAJA2, INO80E, OR52J3, SRA1, ARHGEF38, PAGR1, MARCHF6, SGTA, MUCL1, MGST2, PPP2R2C, ZSWIM2, CCDC88C, OR52D1, NXPE2, DPM1, ABCG2, RNF103, ELOVL1, NCAM2, MTA2,
PRKCD, MOB3B, SMTNL2, FKBP11, OR6A2, DNAAF19, LGMN, GNA15, GPR119, DDAH1, CALCA, FLVCR1, TCF24, PEX12, TMBIM1, MMP24, CDK2AP1, RXFP2, NRP2, FCGR2B, SEC24B, PRAMEF20, TRIM15, SIX5, ZNF189,
OPTC, DAPP1, ACSS2, MEI1, CBX1, CHST6, ANKRA2, SLC26A11, ARRDC2, NRN1, FGD5, RNASE3, CATSPERQ, LOX, PLEKHA8, MAN1A1, CHST14, ALG9, DLL4, KRTAP3-2, CETN1, JADE3, IRX2, STOML3, UCP1,
CHID1, ZNF839, UBE2J1, RTL8A, SLN, RAB3IL1, CFH, EID1, PAFAH2, ELOVL7, ELF1, WDR81, CHIC2, RNASE9, PTH1R, RADIL, CLSTN3, PID1, H2BC10, PLPP5, LIN7B, PTCD2, SFI1, RAB29, DDI2,
GOLM1, GYPA, TCF25, FLOT2, FOXP3, PCDHB13, LAX1, DDX53, TMIGD1, PNMT, AGFG1, CCDC112, SLC22A1, CSF2, SP3, MSANTD4, MBIP, TCF3, SERPINA3, AFF1, TRIM5, G3BP2, VWA7, GPR87, ACKR5,
NCOA3, IL6ST, KIR2DL4, SLC60A1, LGALS13, MSTN, GRXCR2, AMOTL2, SHKBP1, NPFFR1, DUSP18, KCNJ11, RIN3, ACTC1, RPS6KA2, DERL1, LIPE, CALHM1, UNKL, OR10Q1, CSTF2, HSPA6, SPINK4, FCGR2A, ZSCAN4,
ZNF134, PIP4K2C, TRHR, EREG, KLHDC3, CASP1, ALMS1, INHBC, GPR4, TPD52, PCK1, OLR1, NPNT, MAPRE3, GNG10, CD7, OTUD1, MYRIP, SH3KBP1, LIPT2, CYP24A1, ACTN1, CASP4, TAS2R19, SCRG1,
DCHS2, CLEC1B, SAYSD1, CAMTA2, SLC7A13, ATXN2L, FURIN, LIMK2, MFAP3L, SLC35A5, LAMA5, ASB3, ZNF843, AQP5, SCN8A, OR2A2, GCAT, TAF11, UBE2Q1, SEC24A, GOT1L1, MBLAC1, ZDHHC14, IQSEC2, OR6B1,
TNFRSF18, OTOG, QPRT, MESP2, RTN4R, KRT5, PDZK1, SYNGR1, GLOD4, NLRP9, FOXO4, GDF2, RD3, OR52L1, PAXIP1, PITHD1, TNNT1, SH3RF1, VAX2, NR1H2, GDF5, RWDD1, MRAS, CCDC87, MLLT6,
ADGRF1, UBE2G2, DPM2, NNMT, TSKU, GPATCH2L, TCL1B, COMMD7, TSC2, OR1D5, ASCL5, GPR176, NELL1, CAPN7, MICOS13, DHX32, OAZ1, KLHDC8B, DNAJB11, CPNE3, ZNF488, KCNQ2, LANCL3, TEX14, TPM2,
SLC4A8, IL22RA1, SCARA3, BTN3A1, CPXM2, PYHIN1, OR10G3, TPRG1L, WDR44, KIF21B, CNDP1, PLXDC1, FLRT2, SORL1, UBQLN3, OR2B3, OR2A12, LIAT1, CBFB, TBX10, REX1BD, ATG7, ARSJ, TADA2B, HMGN3,
GBP2, H1-3, HLA-DOA, COMMD6, COMMD8, ATG4A, PRDX2, PAGE2, KIAA2013, FOLR1, ZC3H15, OR5I1, GBA1, LRRC36, PCGF2, RAB15, ATN1, OR5M3, CERKL, BCORL1, C2orf80, ARL14, KBTBD2, LGALS12, SPATA22,
ASTN2, MS4A7, CFHR5, RCN2, MACC1, OR10A5, CT47B1, IFI44L, CCDC134, CLPP, GPR15LG, DNAAF1, GALC, MAPK13, FCAMR, ZKSCAN4, PGF, APOOL, CST9L, ZFHX2, HYAL3, CYP2D6, PCSK2, VOPP1, SLC35G2,
ATP1B3, IGF1R, ELL2, CEP43, LHFPL2, NMUR2, SDHA, CAPN1, METTL2A, MCIDAS, TRAPPC2L, WFDC2, CD180, RGS20, CILP2, SHISA7, ANGPTL2, TGFBR3L, SAXO6, FDFT1, OR5K4, LRRC3C, CFAP221, S1PR1, CHST15,
ORAI2, FTO, USP17L10, VMA21, CFC1B, CRLF3, BOLA3, DET1, ANXA4, GORASP2, PRMT9, OR5M9, ANKRD65, XYLB, B3GLCT, WDFY2, EXTL2, RAB2A, RCAN3, TMEM247, HOGA1, UBE2G1, AK9, RTCA, PTGR3,
CHSY3, LRPAP1, FGFBP1, ZNF641, ENPP5, OR51M1, IFNA7, CAPN11, CHRM2, PCDHA12, TNFRSF12A, NMNAT1, PIK3IP1, ACSL1, CYP2F1, MTNR1A, PPP1R37, ZMYND8, ITPK1, JAGN1, CLMN, STEAP1, MANBAL, SLC22A7, NAV1,
DNMBP, LRP8, PCDHB6, CPD, LCE3A, TMEM81, OR9G1, ABHD16B, ZNF417, C20orf141, PRR11, CEP350, ST8SIA3, KDELR1, GNPTG, DCAF10, FGA, TRDMT1, TGM4, CRAMP1, GMCL1, TPO, KRTAP22-1, RTKN2, ADRA2C,
EFCC1, KDM4E, BSG, AMPD3, UGT8, STAM, RNF38, NEK8, UBE4B, SLC35E4, TENT5A, CCDC54, MED23, ERICH6B, PPIH, KIAA0408, DCAF17, KRTAP1-5, CCDC88A, MANF, ZNF177, TFF1, AP3B1, TIFA, DPP10,
NAXD, ZNF683, KCNMB2, AUP1, C19orf67, KPNA2, CHD3, LPCAT3, PAIP2, DMRTC2, COG7, KHSRP, OR2T5, ZNF784, PCDHGA10, CORO1A, LRRC25, BCL2L13, OR13C8, CERS2, RNF141, TRIM67, PTPN21, TMEM35A, DAB1,
NRG1, CZIB, ATP6V0A4, KRTAP1-1, TNN, OR7G1, TUBA8, TAX1BP3, OR5B2, DUSP14, CACHD1, STAG2, MCHR1, KRTAP21-2, SOBP, ARL14EPL, ADRA2A, CD300A, CCDC43, GADD45B, HRG, GRIA2, PSG6, INSYN2A, IL7R,
SLC30A7, LEMD1, ZNF239, TRAPPC14, ZNF619, TSPEAR, FGD6, KRTCAP2, SV2C, TAF5L, OR5M11, POFUT4, CDK18, SEC11C, ITIH3, OR2L3, TMEM150A, RHOV, PLCB2, NPM3, C3orf22, TUSC3, VGLL2, PSMB8, GOLGA8N,
KCTD14, IKZF3, MIIP, UBE2E2, ANXA6, IL34, OR4E2, FLRT3, PRR14, CEACAM16, FGL1, RASSF5, GET4, THEM4, MAPKAPK3, MAD1L1, DPY19L4, TEX13B, GBP4, PPM1N, EPC1, TMEM212, TDG, MUTYH, IL23R,
SPINK13, STAB2, DHODH, VSX1, ITGAX, SHROOM2, SRR, SEC61A2
